TCP16 binding targets
Arabidopsis thaliana, Plant Cistrome DAP-seq (O'Malley et al. 2016)

Family: TCP
Product: TCP domain protein 16
GEO sample: GSM1925654
Assay: DAP-seq on native, methylated leaf genomic DNA
Peaks: 107
Target rule: peak summit from 1,000 bp upstream to 200 bp downstream of the gene start

Genes with a peak near their start (24):
AT1G04720, AT2G01010, ARP4, ALMT6, AT5G66770, BBX9, AT2G08986, UGP3, AT3G51130, AT3G41761, AT1G64142, cpHsc70-1, CMPG2, AT5G40500, AT5G10340, AT2G01023, AT5G49138, AT5G11230, AT1G64140, CRN, AT5G56240, RBOHD, NF-YB2, AT4G30320
